Compounds and their targets, Probes & Drugs
Organism: Homo sapiens

PD215306: HDAC8 (cellular pActivity 6.06)
PD216382: HDAC8 (cellular pActivity 6.09)
PD216419: HDAC8 (cellular pActivity 6.14)
PD173388: HDAC8 (cellular pActivity 6.15)
PD216415: HDAC8 (cellular pActivity 6.19)
PD215303: HDAC8 (cellular pActivity 6.23)
PD216200: HDAC8 (cellular pActivity 6.33); CRBN (cellular pActivity 6.33)
PD215307: HDAC8 (cellular pActivity 6.36)
PD215299: HDAC8 (cellular pActivity 6.43)
PD215304: HDAC8 (cellular pActivity 6.48)
KT-531: HDAC8 (cellular pActivity 6.48); HDAC6 (biochemical pActivity 7.76; cellular pActivity 8.07)
PD215302: HDAC8 (cellular pActivity 6.6)
PD215298: HDAC8 (cellular pActivity 6.82)
PD215794: HDAC8 (cellular pActivity 6.92); HDAC6 (cellular pActivity 5.95)
PD216417: HDAC8 (cellular pActivity 6.96)
PD216414: HDAC8 (cellular pActivity 7.05)
PD215481: HDAC8 (cellular pActivity 7.12); HDAC3 (cellular pActivity 8.31)
PD215219: HDAC8 (cellular pActivity 7.85); HDAC6 (cellular pActivity 6.89)
YX862: HDAC8 (degrader; biochemical pActivity 6.3; cellular pActivity 6.14)
SZUH280: HDAC8 (inhibitor; biochemical pActivity 8.0; cellular pActivity 6.24)
Methyl L-histidinate dihydrochloride: HDC (biochemical pActivity 5.75)
ALPHA-FMH: HDC (inhibitor)
AMA: HDC (inhibitor)
BROCRESINE: HDC (inhibitor)
PD127781: HELD (biochemical pActivity 5.52)
Amenamevir: HELI (inhibitor; drug target); ORF52 (inhibitor; drug target); ORF6 (inhibitor; drug target)
PD193140: HEM2 (inhibitor; covalent)
PD007606: HEMB (biochemical pActivity 4.07); ALAD (inhibitor)
ALAREMYCIN 2: HEMB (inhibitor; covalent)
PD194095: HEMB (inhibitor; covalent)
PD194096: HEMB (inhibitor; covalent)
PD194097: HEMB (inhibitor; covalent)
KMI169: HEMK2 (inhibitor; biochemical pActivity 7.45)
LYCOGARUBIN B: HES1 (biochemical pActivity 4.78)
LYCOGALIC ACID A: HES1 (biochemical pActivity 5.22)
N-(2-hydroxyethyl)-Naphthalimide: HEXA (biochemical pActivity 4.51); HEXB (biochemical pActivity 4.51)
M-31850: HEXA (biochemical pActivity 5.49); HEXB (biochemical pActivity 5.49); OGA (biochemical pActivity 5.5)
PD190196: HEXB (biochemical pActivity 5.44); OGA (biochemical pActivity 8.26; cellular pActivity 7.43)
NPGB (hydrochloride): HGFAC (cellular pActivity 6.09); PRSS1 (inhibitor; covalent)
PD132255: HHAT (biochemical pActivity 5.84)
